Set: Proteins Involved in Breast Cancer Related to WNT Signaling Pathway
Species: Homo sapiens
Database: Enrichr library Elsevier Pathway Collection
Set type: genes taking part in a curated pathway
Resource: http://www.transgene.ru/disease-pathways/

Genes (34):
- WNT5A (Wnt family member 5A)
- CDK4 (cyclin dependent kinase 4)
- VEGFA (vascular endothelial growth factor A)
- MAPK9 (mitogen-activated protein kinase 9)
- AXIN1 (axin 1)
- RAC1 (Rac family small GTPase 1)
- MMP9 (matrix metallopeptidase 9)
- PRKCE (protein kinase C epsilon)
- AXIN2 (axin 2)
- WNT11 (Wnt family member 11)
- CCND1 (cyclin D1)
- LRP6 (LDL receptor related protein 6)
- CTNNB1 (catenin beta 1)
- LRP5 (LDL receptor related protein 5)
- WNT10B (Wnt family member 10B)
- FZD7 (frizzled class receptor 7)
- CCNB1 (cyclin B1)
- MMP7 (matrix metallopeptidase 7)
- GSK3B (glycogen synthase kinase 3 beta)
- AKT1 (AKT serine/threonine kinase 1)
- MAPK8 (mitogen-activated protein kinase 8)
- MYC (MYC proto-oncogene, bHLH transcription factor)
- MMP3 (matrix metallopeptidase 3)
- CDH1 (cadherin 1)
- APC (APC regulator of Wnt signaling pathway)
- MMP2 (matrix metallopeptidase 2)
- JUN (Jun proto-oncogene, AP-1 transcription factor subunit)
- PRKCA (protein kinase C alpha)
- RHOA (ras homolog family member A)
- MAP3K1 (mitogen-activated protein kinase kinase kinase 1)
- FOS (Fos proto-oncogene, AP-1 transcription factor subunit)
- CDK2 (cyclin dependent kinase 2)
- MAP3K11 (mitogen-activated protein kinase kinase kinase 11)
- WNT3A (Wnt family member 3A)
